Term: ICD10:E804
Species: Homo sapiens
Database: DISEASES (Jensen lab), knowledge channel; confidence from 1 to 5

Genes annotated directly (1):
- UGT1A1 (UDP glucuronosyltransferase family 1 member A1): confidence 5, MedlinePlus
